laminin-1 complex
Homo sapiens, miEAA, miRPathDB GO Cellular component mature

microRNAs (1):
- hsa-miR-193b-3p
